Phenotype: Abnormal venous morphology
Species: Homo sapiens
Database: Human Phenotype Ontology gene annotations
Description: An anomaly of vein.
Identifier: HP:0002624
Synonyms: Abnormal vein; Venous abnormality
Parent terms: is a Abnormal blood vessel morphology
Child terms with annotated genes: Prominent superficial veins (29); Arteriovenous fistulas of celiac and mesenteric vessels (1); Venous insufficiency (41); Abnormal vena cava morphology (98); Venous malformation (10)

Genes with this phenotype in their diseases (3):
- FLT4 (fms related receptor tyrosine kinase 4): Milroy disease (ORPHA:79452, frequent)
- PIK3CA (phosphatidylinositol-4,5-bisphosphate 3-kinase catalytic subunit alpha): Hemihyperplasia-multiple lipomatosis syndrome (ORPHA:276280, occasional)
- PLOD1 (procollagen-lysine,2-oxoglutarate 5-dioxygenase 1): Kyphoscoliotic Ehlers-Danlos syndrome due to lysyl hydroxylase 1 deficiency (ORPHA:1900, very rare)

Further genes annotated to more specific terms (165):
ACVR2B, ADH5, AEBP1, AGGF1, AKT1, ALPK3, ALX4, ANTXR1, ARVCF, ATN1, ATP6V0A2, ATP6V1A, ATP6V1E1, ATP7A, BANF1, BAP1, BRWD1, C1R, C1S, CCDC39, CCDC40, CCM2, CCNO, CFAP221, CFAP298,
CFAP300, CFAP74, CFC1, CIROP, CIROZ, CLCNKB, CLXN, COG4, COL3A1, COMT, CREBBP, CWC27, DAW1, DNAAF1, DNAAF11, DNAAF19, DNAAF2, DNAAF3, DNAAF4, DNAAF5, DNAAF6, DNAH1, DNAH11, DNAH5, DNAH7,
DNAH9, DNAI1, DNAI2, DNAJB13, DNAL1, DOT1L, DRC1, DRC2, DRC4, ENG, EP300, EPHB4, ERCC8, FADD, FIBP, FOXC2, FOXF1, FOXJ1, G6PC3, GAS2L2, GJC2, GLMN, GNAQ, GNB2, GP1BB,
GPR35, HIRA, HYAL2, HYDIN, JMJD1C, KDM3B, KDM6B, KIF5A, KRIT1, LEMD2, LMNA, LRPPRC, LRRC56, MCIDAS, MED25, MID1, MMP21, MST1, MSX2, NCAPG2, NDP, NEK10, NME5, NME8, NOTCH3,
ODAD1, ODAD2, ODAD3, ODAD4, OFD1, PDCD10, PDGFRB, PIEZO1, PIK3R1, PLXND1, POLR3A, PPARG, PPP1R15B, PRKACB, PRKCD, PROC, PROS1, PTDSS1, PTEN, PYCR1, RAI1, RASA1, RBM10, RNU5B-1, RPGR,
RREB1, RSPH1, RSPH3, RSPH4A, RSPH9, SEC24C, SEMA4D, SLC12A3, SLC25A24, SLC29A3, SLC39A13, SMAD2, SMAD3, SMG8, SMOC1, SOX17, SPAG1, SPEF2, SRCAP, STK36, TBX1, TBX5, TCF4, TEK, TGFB2,
THBS2, TM2D3, TMEM260, TTC12, UBE2A, UFD1, UGGT1, UQCRFS1, VEGFC, VHL, WT1, ZIC3, ZMPSTE24, ZMYND10, ZNF699
